# GOCC_UDP_N_ACETYLGLUCOSAMINE_TRANSFERASE_COMPLEX

Organism: Homo sapiens
Source: MSigDB 2026.2.Hs, GO cellular component

UDP-N-acetylglucosamine transferase complex

Members (9):
ALG13, ALG14, EXT1, EXT2, HAS1, HAS2, HAS3, UGT3A1, UGT3A2

Exact source: GO:0043541
